# D-serine metabolic process (GO:0070178)

Organism: Mus musculus
Source: miEAA, GO Annotations indirect mature

microRNAs (2):
- mmu-miR-124-3p
- mmu-miR-140-5p
